Organism: Homo sapiens
Source: Orphanet rare diseases and associated genes

Associated genes (1):
- CYP11B1 (cytochrome P450 family 11 subfamily B member 1): disease-causing germline mutation(s)

Disease: Congenital adrenal hyperplasia due to 11-beta-hydroxylase deficiency
A rare form of classic congenital adrenal hyperplasia (CAH) characterized by glucocorticoid deficiency, hyperandrogenism, hypertension and virilization in females.
Identifier: ORPHA:90795
Parent terms: is a 46,XX difference of sex development induced by fetal androgens excess; is a Congenital adrenal hyperplasia
